GO term: cellular response to catecholamine stimulus
Species: Sus scrofa
Database: Gene Ontology annotations
Description: Any process that results in a change in state or activity of a cell (in terms of movement, secretion, enzyme production, gene expression, etc.) as a result of a catecholamine stimulus. A catecholamine is any of a group of biogenic amines that includes 4-(2-aminoethyl)pyrocatechol [4-(2-aminoethyl)benzene-1,2-diol] and derivatives formed by substitution.
Identifier: GO:0071870
Parent terms: is a cellular response to monoamine stimulus; is a response to catecholamine; is a cellular response to oxygen-containing compound
Child terms with annotated genes: cellular response to norepinephrine stimulus (1); cellular response to dopamine (27)
Aspect: biological process
Evidence codes: IEA electronic annotation

Genes annotated directly (3):
- ADCY6 (adenylate cyclase 6): involved in, IEA
- DRD1 (dopamine receptor D1): involved in, IEA
- DRD5 (dopamine receptor D5): involved in, IEA

Further genes annotated to more specific terms (25):
TGM2 GNA15 A0A287A3M1 GNA11 PTGER1 HTR3B DRD3 RGS9 GNAS LRRK2 LOC100156142 HTR2C SLC1A1 HTR2A GNAL HTR4 DRD2 GNAO1 HTR3A APLP1 DRD4 HTR7 HTR3C HTR2B HTR1A
